LDB2 (Homo sapiens): relations recorded in MSigDB transcription factor motif sets

LDB2 has its expression controlled by AR; CEBPG; CRX; ESR1; ETS2; FOXO3; FOXO4; GFI1; IRF1; IRF2; IRF7; LEF1; LHX3; MECOM; PAX4; PCBP1; POU1F1; POU2F1; PRRX2; RFX1; RORA; STAT5A; TFCP2; VSX1; ZEB1.